Organism: Homo sapiens
Source: miEAA, NPInter mature

microRNAs (2):
- hsa-miR-221-3p
- hsa-miR-149-3p

microRNA set: SPINT2
